# interleukin-4 receptor binding

Organism: Homo sapiens
Source: Gene Ontology annotations
Aspect: molecular function
Evidence codes: IDA direct assay; IEA electronic annotation; ISS sequence or structural similarity; TAS traceable author statement

Binding to an interleukin-4 receptor.

Genes annotated directly (3):
- CD300LF (CD300 molecule like family member f): enables, ISS
- IL4 (interleukin 4): enables, TAS PMID:11418631; TAS PMID:3016727; IEA
- PIBF1 (progesterone immunomodulatory binding factor 1): enables, IDA PMID:16393965

Identifier: GO:0005136
Parent terms: is a cytokine receptor binding; is a growth factor receptor binding
